Organism: Danio rerio
Source: Gene Ontology annotations
Aspect: biological process
Evidence codes: ISS sequence or structural similarity

Genes annotated directly (1):
- firrm (fignl1 interacting regulator of recombination and mitosis): involved in, ISS

GO term: DNA recombinase disassembly
The disaggregation of a DNA recombinase complex into its constituent strand exchange proteins (recombinases).
Identifier: GO:1990986
Parent terms: is a protein-DNA complex disassembly
